positive regulation of cholesterol metabolic process
Homo sapiens, Gene Ontology annotations

Any process that increases the rate, frequency, or extent of cholesterol metabolism, the chemical reactions and pathways involving cholesterol, cholest-5-en-3 beta-ol, the principal sterol of vertebrates and the precursor of many steroids, including bile acids and steroid hormones.

Identifier: GO:0090205
Parent terms: is a positive regulation of steroid metabolic process; is a positive regulation of small molecule metabolic process; is a regulation of cholesterol metabolic process
Regulates: positively regulates cholesterol metabolic process
Child terms with annotated genes: positive regulation of cholesterol biosynthetic process (17)
Aspect: biological process
Evidence codes: IC inferred by curator; IDA direct assay; IEA electronic annotation; IMP mutant phenotype

Genes annotated directly (7):
- APOE (apolipoprotein E): involved in, IDA PMID:15654758; IEA
- APOA1 (apolipoprotein A1): involved in, IDA PMID:4335615
- CES1 (carboxylesterase 1): involved in, IMP PMID:16971496
- LDLRAP1 (low density lipoprotein receptor adaptor protein 1): involved in, IC PMID:15166224
- AGT (angiotensinogen): acts upstream of, IDA (has input SOAT1; part of positive regulation of macrophage derived foam cell differentiation) PMID:18971559
- AGTR1 (angiotensin II receptor type 1): acts upstream of, IMP (has input SOAT1; part of positive regulation of macrophage derived foam cell differentiation) PMID:18971559
- STARD4 (StAR related lipid transfer domain containing 4): involved in, IDA PMID:18403318

Further genes annotated to more specific terms (17):
PAQR3, PRKACA, MIR96, MIR182, ABCG4, SREBF1, MAPK1, CYP7A1, KPNB1, ABCG1, FGF1, SREBF2, QKI, PRKAA1, SCAP, MBTPS2, GNAI1
